# Stromal cells, Intestine

Organism: Mus musculus
Source: singleCellBase
Tissue: Intestine

Markers, PMID 31848709 (11):
Cd24a, Sox11, Ly6h, Fez1, Tubb2b, Mycn, Psip1, Slc22a17, Gja1, Hm2a, Kif21a

Markers, PMID 31848709 (10):
- Anxa2 (annexin A2)
- Arid5b (AT-rich interaction domain 5B)
- Bmp4 (bone morphogenetic protein 4)
- Ccdc80 (coiled-coil domain containing 80)
- Dcn (decorin)
- Hmox1 (heme oxygenase 1)
- Ly6d (lymphocyte antigen 6 family member D)
- Ogn (osteoglycin)
- Sfn (stratifin)
- Tfpi (tissue factor pathway inhibitor)

Subtypes: Atypical teratoid/rhabdoid tumors-SHH cell; Atypical teratoid/rhabdoid tumors-MYC cell
Papers: Macrophage-tumor cell interaction promotes ATRT progression and chemoresistance
